Transcriptional activity of SMAD2/SMAD3:SMAD4 heterotrimer
Homo sapiens, miEAA, miRPathDB Reactome mature

microRNAs (67):
hsa-miR-125a-5p, hsa-miR-129-2-3p, hsa-miR-1304-5p, hsa-miR-130a-3p, hsa-miR-130b-3p, hsa-miR-144-5p, hsa-miR-145-5p, hsa-miR-148a-3p, hsa-miR-15a-5p, hsa-miR-15b-5p, hsa-miR-16-5p, hsa-miR-17-5p, hsa-miR-18a-5p, hsa-miR-195-5p, hsa-miR-199a-5p, hsa-miR-19a-3p, hsa-miR-200a-5p, hsa-miR-200b-3p, hsa-miR-20a-5p, hsa-miR-21-5p, hsa-miR-22-3p, hsa-miR-23b-3p, hsa-miR-24-3p, hsa-miR-27a-3p, hsa-miR-27b-3p,
hsa-miR-29b-3p, hsa-miR-29c-3p, hsa-miR-301a-3p, hsa-miR-301b-3p, hsa-miR-30b-5p, hsa-miR-30c-5p, hsa-miR-31-5p, hsa-miR-323a-3p, hsa-miR-34a-3p, hsa-miR-34b-5p, hsa-miR-34c-5p, hsa-miR-3666, hsa-miR-369-3p, hsa-miR-376c-3p, hsa-miR-378a-3p, hsa-miR-429, hsa-miR-4295, hsa-miR-449a, hsa-miR-452-5p, hsa-miR-4524a-5p, hsa-miR-4524b-5p, hsa-miR-454-3p, hsa-miR-4746-3p, hsa-miR-4799-5p, hsa-miR-484,
hsa-miR-488-3p, hsa-miR-5002-3p, hsa-miR-503-5p, hsa-miR-590-5p, hsa-miR-615-3p, hsa-miR-629-5p, hsa-miR-646, hsa-miR-6507-3p, hsa-miR-653-5p, hsa-miR-6716-5p, hsa-miR-6765-5p, hsa-miR-6820-5p, hsa-miR-708-5p, hsa-miR-892b, hsa-miR-92a-1-5p, hsa-miR-98-5p, hsa-miR-99a-5p
